Organism: Homo sapiens
Source: Harmonizome dataset DisGeNET Gene-Disease Associations
Set type: disease
Association: gene-disease associations curated from genetic association studies
Measurement: genetic association by data aggregation from genome-wide association and other genetic association studies

Genes (1385):
DDR1, SNAI2, KCNMB2, TFCP2L1, DHX40, IRF9, FOXP3, CTNNB1, IGFBP3, MESD, NES, CNOT9, GPNMB, EIF4B, HNRNPM, IL6ST, CTLA4, AKT3, BARD1, CCND2, CSPG4, TNMD, CREB3L1, ZNF469, HEATR6,
MAP1LC3A, FMR1, HSPA5, NOC2L, TICAM2, CHST9, PVR, ATM, GTSE1, ILRUN, FZD8, CDK6, FZD4, NR2C2, MUL1, PPP1R2C, RPS27, ARHGAP1, IGF2BP2, SKP2, GABARAPL1, BAP1, CD5L, CD68, SLC25A1,
PALB2, FOXC1, RAF1, ADORA2B, FANCM, ABCB6, WT1, PTPN22, IDO1, SOD3, HIF1A, ANXA1, SERPINE1, SIX2, GZMB, GHRH, NR5A1, DDB2, LRPPRC, MST1R, HDAC3, PRRX2, CD8A, FCGR3B, JAG2,
HMGA2, BTG3, EPAS1, CCND1, PML, ST3GAL6, ALPK1, MAP1LC3B, CDKN2A, MDM2, PDE7B, GLS, EDNRA, PARP1, MMP1, SULT1A1, SEPTIN4, CDK4, CHRNA4, TIMP2, PRRX1, BAX, CCS, IDH1, PSMD9,
SESN2, KIN, TNFRSF10B, RNF8, BCL2L14, UCHL3, DOCK1, C16orf82, TNFRSF13B, YAP1, WASF3, TNFRSF12A, COL9A3, KRT20, PSMD14, PIWIL1, GOPC, IL2, RPS6KB1, MTA2, EZR, PAK4, ABCC1, PRDM14, DAXX,
ST8SIA1, LDHB, ARHGAP18, TSPO, CMA1, WNK1, MAPK8, AURKA, SLC22A23, MGP, CASP3, TIMM8A, DEPDC1, PIWIL4, KRAS, MRGPRX4, COPS5, PDCD1, KLK1, MSH2, GSK3B, ITGB1, HAVCR2, LIPG, KIF22,
AHNAK, BDNF, NRP1, CLDN6, ID4, PADI4, EGLN2, FLT4, ABCC4, ITCH, NOD1, GJB2, F3, NOTCH3, RPLP1, GLI1, CDC25C, CPA4, CCNG2, SLC6A3, SMYD2, CRMP1, ADSL, STAT1, XRCC1,
IL2RG, CCT3, ITGAX, RECQL, MTOR, COMP, VGLL4, ZNF654, GPR151, KDM4C, APEX1, CXCL12, WWTR1, KLF5, LONP1, TGFB2, RAB7B, RPS6KA1, CTSS, CXCL5, C1D, PARVA, RASA1, FKBP4, GHR,
GINS2, RBM3, GABRP, FZD1, CLEC2D, MMP11, S100A8, MAPK1, TNIK, TRIM29, KISS1R, RGS20, IL16, CFI, TPX2, AKR1C3, MSC, MSLN, SOX5, DHCR24, SLN, BCL2A1, INF2, PIMREG, PTPRF,
PRKD1, MAPK9, OBP2A, F11R, PRRT2, ABCA1, DCN, ESRP1, ACTB, FOXA1, RASA4, VHL, SLC25A16, ERBB2, HOXC6, ANGPT2, CENPK, NCAPD2, PTPN11, SPARC, FOXO4, NR4A1, SPIN1, ADAM10, CENPA,
XPO1, PDLIM2, GFRA1, LPIN1, CTAG1B, MYOF, TPH1, CUL1, SPAG9, P4HA1, PCBP4, TGFA, GPR42, NFKB1, SMAD7, SPPL3, USP2, TNFRSF1A, GORASP1, G6PD, PRMT1, RPE65, BABAM2, ASPM, CYP24A1,
DEDD, PLIN4, ZEB2, ACKR3, RAD51AP1, NEDD9, NEDD4, PELP1, GAS6, IL6, TWIST1, ALDH1A3, GADD45A, ESR2, MED1, AKT1, GRPR, CCDC54, BTN3A2, BMS1, IDUA, CDC7, SDCBP, ITGA6, PLAUR,
PSMB5, IFIT2, SATB2, MATN1, BIRC3, SPP1, SOCS3, PRKAR1A, LEPR, RASSF1, THBS2, TAC1, GFPT1, CPEB2, NUSAP1, DCTN4, FOSB, BRCA2, FABP4, DNMT3A, TIPIN, SLC2A1, STAT3, EPHA2, TNFAIP3,
CYLD, CASR, ADIPOQ, BID, VDR, PTEN, PCDHGB7, ATR, NECTIN4, EFEMP1, BCAP31, TNFRSF1B, HSPG2, PGF, RACK1, ARID1B, SMN1, LY75, DOT1L, TACC3, XIAP, SOX4, JUNB, PIK3CA, EEF2K,
RIPK2, RHOA, TCF3, FLNA, PDGFRA, CDKN1C, CLK1, NKX2-1, BLTP2, CALR, TBCE, SMAD2, EBI3, GTF2H1, ARR3, FZD6, ITK, MAP2K7, SLC9A1, POLE, AQP4, HSF1, FASLG, LPAR2, XRCC3,
XPC, CDK13, SLC5A1, AHR, DLL4, BCL10, HGS, CIB1, MKNK1, ANXA6, IFI27, PTPN3, PKN2, FOXO6, SIDT1, CDK8, KIF4A, TUSC2, RALBP1, COL4A2, CLDN7, LOXL4, XRCC2, ANXA3, TXNRD1,
JMY, CHMP2B, WIF1, BCL2, THY1, FBXW7, BBC3, RAD51B, PFN1, FOLR1, UBASH3B, TEX9, RECQL5, SMN2, CYP19A1, BAG2, RARB, CDH2, FOXO3, LDHA, RAPGEF3, MTG1, SFRP1, FTH1, CTSB,
ZNRD2, HP, RPS6KA2, MCOLN1, CDK7, EREG, CXCL8, CDH1, KAT5, PARD3, OLFM4, CHI3L1, MSI1, IKBKE, CDH11, DIABLO, COL9A1, WARS2, ANXA2, TET1, MPEG1, IL2RB, RGS3, SMARCA1, MTDH,
CADM1, TGFB1, H2AX, DCDC2, SRC, GPS1, ITGA3, WNT1, SPDYA, GNRH1, MS4A1, MAP3K11, FANCF, ERBB4, ACACA, BCL2L1, ISG15, ACSL4, LRP6, TUFT1, WNT3A, MTA1, RNASE3, ADAM12, ALX3,
CDKN2B, ATAD2, ELAVL2, DMRT1, ENPP1, LRP8, INPP4B, SEMG1, RFC3, AKT2, CCL5, DDX5, KHSRP, NRF1, MAPK7, TRIP10, LIFR, ERCC2, UVRAG, EFNA4, SCGB3A1, FLI1, BMI1, TDO2, ARRDC3,
PLCD1, FOXM1, BCAR1, DIAPH3, RPTOR, TMSB15B, GPR161, PRKN, MAPK14, SAFB, MAPK13, SAA2, TINAGL1, GREM1, EIF5A2, IGF2BP3, ZRANB1, LY75-CD302, NGFR, FGFR2, ECT2, RGMA, PFDN5, BSG, SQSTM1,
SPATA2, PPARA, JUND, TM4SF1, VASH2, SLPI, BCL6, GSTK1, NPM1, HNRNPK, ISG20, PCSK5, FN1, GOT2, KLB, ADRA1A, FLT1, SFRP2, LAG3, APC, SMC1A, TBC1D9, RAB27A, NUP98, BECN1,
MRE11, RNF19A, NOS2, ADAM33, ITGA9, ROR1, COL11A2, ENAH, MYLK, SOCS1, MCTS1, CDK12, CRAMP1, ELK1, GLRX3, CDC25B, KRT5, ANXA5, LGALS1, ISYNA1, PRL, ING2, PTPA, EP300, SMG1,
POR, WNT5A, XBP1, ADRB2, MMP2, TLR1, TAB1, PAG1, SRSF2, SLC22A3, TRIML2, PIK3CD, RET, CCT4, HCLS1, CD47, DKK2, WWC1, TP73, FOLH1, PKD1, F2RL2, PADI1, NR1I2, JPT2,
H2BC12, VTCN1, HMGA1, BRD3, KDM2B, SLCO6A1, KLRC4-KLRK1, ADAR, CDC27, RRM1, RIT1, SLC11A2, ZEB1, TARDBP, MTBP, TLN1, IL1B, TRIM13, PTPRZ1, RASSF6, PITX2, TNFSF12-TNFSF13, BABAM1, MRGPRX1, SLC16A1,
GRM1, USP39, PLIN1, IDH2, TXN, CRYZ, PIK3R1, PAX5, LGALS3, SERPINB2, NQO1, CFL1, FGFR1, VDAC1, HPSE, DOK1, IL15, TXNRD2, PRKAA1, CDC42, TFPI2, SET, CXCL10, CFB, TBK1,
CNR2, SNCG, SCN8A, NEURL1, PRKAA2, GTF2H4, F2RL1, CCN5, REST, ATAD5, TNNT1, MERTK, SPHK1, RAB6A, SIRT5, MFAP1, PIK3CG, NTSR1, MSH6, GATA3, HGF, EIF4A2, FAM171A1, NFIB, TNKS,
ESRRA, PRDM13, FASN, CYBB, MMP17, RUNX1, EZH2, PEA15, TIMP1, AP1S3, NCOA3, CCK, IMMP2L, IFNB1, EPOR, MAP3K7, SAA1, TACSTD2, RMDN2, SRD5A1, E2F1, BCL3, FOXC2, NFKB2, MYCBP,
NOTCH1, WWOX, SRGN, NLRP3, DDR2, KDM1A, LMNA, EGR1, CBLL2, ELMO1, DVL1, ERO1A, NDUFS4, CUX1, MGMT, PTK6, PTPN6, IMP3, RAB25, RSRC2, HDAC8, LCN2, ICAM1, CENPU, EI24,
UBAP2, PAEP, PPL, MAT2B, BCCIP, NTF3, MAS1, PROCR, POLDIP2, JAG1, JAK1, PRKD2, KIF15, LGALS9, NCR3LG1, OSM, WNT10B, FOXO1, TLE3, SLC7A11, CAD, EYA3, SMS, CAPN1, NSD2,
AIMP2, CLDN3, DENR, EPHA3, CP, SIN3A, NDUFS7, MTMR3, NTS, DBP, COL18A1, CHGB, PROM1, LEP, SETD2, LRP5, FA2H, TMEM88, ESR1, AHSA1, MMP7, FPR1, NLRX1, MYB, MELK,
SKA1, CLK2, RPS6KA3, ARSA, NRP2, XRCC4, ADAM8, MAOB, SIN3B, MAGEA2, DUSP6, LNPK, TAFAZZIN, FOLR2, EPCAM, TGFBR3, BTRC, GABPA, IL18, DUSP4, AR, TNKS2, PTK2, UTRN, ADAM17,
MOK, TRIB3, TLR9, FAM20C, PTPRA, SRL, BHLHE41, RAD51D, PRKAB1, ARHGEF2, OC90, IL17F, GJA1, FOSL1, LIN9, UBR5, KEAP1, LDLR, NOS1, PDCD4, FABP7, SYNPO2, BRS3, NT5E, SSTR4,
ALB, EGF, SPA17, BAK1, KCNH8, FSCN1, LGR5, CTNND1, ISL1, PIK3CB, SETD1A, FSIP1, BIRC5, CADM4, RABEP2, SIRT1, NR1D1, HDAC9, GAS1, BRCA1, NCAPG, SFPQ, MAP3K2, OGG1, SNCA,
CXCL1, SLC1A5, CXCR4, WBP2, C1QBP, DPYD, CALML3, AZGP1, CHPT1, GABRA3, STMN1, FBLIM1, SLC2A5, CDCP1, IL2RA, CDK11B, BRMS1, PDIK1L, TRPV2, PTK2B, ATG9A, CRK, DLK2, IL1RAP, CYP2C19,
ROS1, ANKRD36B, SLC2A3, FAT1, SMR3B, ARID1A, CDC20, CTAG1A, KLF4, ABCB1, NFE2L2, FABP5, CT83, GNL3, FGFBP1, GPRC6A, RXRA, CDK9, ATF4, YBX1, MSH3, HDAC6, SLC67A1, CCNB1, DHX37,
DSC1, CAV1, STING1, ZSCAN1, ESRRB, UBE2B, TLR5, SPOP, MUC1, CCL2, MCAM, RUNX2, RNF103-CHMP3, NOS3, CXCR2, FCGR3A, CLU, SIK2, CCNE1, TKT, PTK7, TF, PKM, SSBP1, CHUK,
CCR7, CDK1, DNER, DHDDS, LTB4R2, IL22, AXL, PGR, UBR7, EGFR, CRTC1, PRDX2, SLC52A1, MUC4, TNS3, RAB1B, SERPINF1, RELA, ERN1, KCNH4, NAMPT, GRK5, DHRS3, ANTXR1, CBX3,
RICTOR, CASP8, TMEM17, HPS5, KIT, KIF11, SMURF2, SOX8, PTGS2, BNIP3, GSTP1, BHLHE40, MMP14, MVP, NR3C1, TNK2, CAT, BCL2L12, HES1, AQP3, IL17A, SCUBE2, SEMA3A, TFRC, CDK19,
EDIL3, NEU1, TMSB15A, MCAT, MRGPRX3, TP53, JUN, SRSF3, RAC1, EPHA1, ABCC10, RND1, MAPK3, CEBPB, NRIP1, SPRY1, PTPN12, RCOR1, ALDH1A1, DEK, MTHFR, CXADR, PDCD1LG2, AQP5, SDC1,
MORC2, HYAL2, FANCA, TOX3, TNFSF10, HSPA4, KLK5, CILK1, SMARCD3, RASGRP1, CMPK1, KDM8, ALCAM, ATXN1, PDGFRB, JMJD6, PPARG, HBG1, LAMA4, KDM5B, NEK2, LRRC26, LILRB1, MMP9, PECAM1,
PTPRC, ARHGAP24, CDK2, LAPTM4B, KIF14, CSRP3, IL10, HAND2, MUC16, HLA-A, POU5F1, ERCC6L, SIGLEC7, KDM5A, FANCD2, CDCA4, LASP1, THRB, ANKRD1, TXNIP, CD44, ZFX, NOL3, ERBB3, CA9,
RASGRF1, PCNA, ZIC1, TYMS, FZD7, NHERF1, SDS, SMARCA4, TMED7-TICAM2, CXCR6, MT-CYB, ATG5, CKAP4, TNFRSF9, IGF2, PMAIP1, COMT, HBEGF, CYP7B1, ERCC1, TP63, VEZF1, UQCRFS1, LRG1, SMAD3,
TNFRSF11B, RAB1A, PHGDH, SLC27A4, LOXL2, CHMP3, PSAT1, POLD1, MED12, GRB7, SCYL1, PRDX5, STAR, NGF, NOTCH2, KL, ST6GAL1, S100A4, OXER1, FZD5, JAK2, FGFR3, ABCG1, SOX2, HBG2,
BTG2, TRPC3, APRT, MAP2K1, CDKN1B, TMPRSS6, DNMT1, PSMC3IP, CRYAB, SPZ1, DYRK2, IRF1, ENY2, MBD2, NUP62, PLXNA1, KNG1, MYC, CD82, LIMK1, CHEK1, TARBP2, POU3F3, CD274, PIM1,
EPHB6, TP53BP1, GDE1, SIAH1, BAD, SLC16A3, PRKCB, DKK1, FANCI, UCN, SELE, TBX1, KIFC1, CD69, ANP32E, HIC1, EIF2AK3, BNIP3L, RPA1, FHOD1, SYK, SEPHS2, COTL1, NUDT18, B3GNT3,
LGR6, PRKCA, SPANXB1, ITGB3, PEX14, MKI67, KISS1, WNT3, LATS1, ELK3, CCNE2, SARDH, CHD4, ELOVL1, MET, CCN1, IL19, ITGB4, TTF1, RAB7A, GRK3, E2F6, IRAK1, PRSS55, IL18R1,
PTTG1, CXCL9, HDAC1, ATG7, SPG7, PTPN7, NUCLEOLIN, CTSD, EDN1, SYT1, BRD9, ARRB1, EIF4G1, NOTCH4, PDPN, ABL1, CCR5, IGF1R, TRA, BAG3, SETBP1, TACR1, ABCA9, ABCG2, PRICKLE1,
SLC2A2, BCL11A, ARF1, MTTP, SARNP, AGER, CASP9, SLC22A17, ETV1, LPAR1, NANOG, PIK3R3, NTRK1, NEDD4L, HTR7, ORAI1, ST14, GBP1, SKI, DICER1, AXIN2, ITGA11, RASAL2, TRIM59, ULK1,
PTN, SLFN12, LPAR3, ERCC4, WEE1, MCL1, ELOVL5, HSP90AA1, RPL39, PIN1, TTK, ADRA2B, BIRC2, PRKD3, RIPK1, BRIP1, OPN1LW, SENP2, CD163, ZNF326, NAPSA, NR0B2, CIP2A, SOX10, GDF10,
KHDRBS1, PIP, VCAM1, SGSM3, TUG1, SOD2, GCLM, BRD4, EPSTI1, PTP4A3, BRCC3, CXCL13, CLDN1, TNFSF12, DUSP1, NR1I3, PLK1, CEACAM5, SLC4A7, LRP1, WNK2, RAB5A, LPA, E2F2, FBXO5,
PCGF2, KDR, CD24, FGF2, CCNG1, DNM1L, ACVR1, CRISP2, KLK4, CDH13, CYGB, EPO, CRB3, PRF1, GGNBP2, PKD2, RAD51, GGCX, ITGB5, MAFK, MECOM, DAPK2, HOXD13, DCTN6, MAP2K5,
SPAG5, TEAD1, RASGRF2, GLCE, THBS1, GPER1, TOP2A, GMNN, ACVR1B, FOS, TNF, DAAM1, CLTA, CORO1C, VIM, MDM4, UIMC1, COL9A2, DAP, MZF1, EIF4EBP1, FOXF2, SOAT1, PSIP1, CRABP1,
TFEB, TRA2A, BRD7, SASH1, GRAP2, GDF11, SUV39H1, ITGA5, SMUG1, CEMIP, KLRK1, HLA-C, BRD2, MAPK8IP2, ESM1, VEGFA, SMAD4, VPS51, SERPINA1, ETS1, IGF1, LGALS8, KLRB1, CDCA7, CREBBP,
CHEK2, GUCY2D, POLR2A, LIN28A, PPIG, CDC37, HPGDS, KDM2A, EIF4E, FOXE3, CCN6, ATN1, MMAB, TMED7, GSR, HOXC8, NONO, TBX21, EPHB2, DHODH, DCLK3, SST, WARS1, SNAI1, FERD3L,
PEBP1, MAP3K21, LZTS1, SLC16A4, IFNG, RARA, EEF1A2, MMP12, NR3C2, NISCH

Gene set: Triple-Negative Breast Carcinoma
Link: https://www.disgenet.org/browser/0/1/0/C4722518
